Ellagic Acid
Homo sapiens, Harmonizome dataset CTD Gene-Chemical Interactions

An organic heterotetracyclic compound resulting from the formal dimerisation of gallic acid by oxidative aromatic coupling with intramolecular lactonisation of both carboxylic acid groups of the resulting biaryl. It is found in many fruits and vegetables, including raspberries, strawberries, cranberries, and pomegranates. (Chemical Entities of Biological Interest Ontology, CHEBI_4775)

Link: http://ctdbase.org/detail.go?type=chem&acc=D004610
Set type: chemical
Association: gene-chemical associations by manual literature curation
Measurement: association by literature curation

Genes (33):
CXCL8, IL1B, RECK, PARG, MMP2, CCL2, IL6, MGST1, G6PD, NFE2L2, GUSB, MAP3K1, PGD, HRAS, TNF, TNNT2, GPT, FN1, F12, CASP3, RELA, CYP1B1, CTSD, ALB, JUN,
TGFB1, BCL2, CYP1A1, NR1I3, GSR, HMOX1, PPARG, CAT
